Organism: Homo sapiens
Source: ChEA3 tissue library, innate immunity
Content: genes co-expressed with the factor in samples of this tissue

Co-expressed genes (300):
CTC-412M14.5, GPR174, MRGPRE, LARP7P4, RP5-1003J2.4, FGFR3P5, COX7BP2, OR4A46P, CSN1S2AP, RP11-508N12.3, MRPS21P2, RP11-344N17.13, RP11-552J9.14, RP11-208G20.3, OR2G3, RP11-346C16.6, RP11-44K6.5, LY6G6F, RP11-57A24.2, MKRN6P, RP11-621H8.1, MTND1P35, RPL7P29, AC093166.1, BOLA2P3,
CNN2P2, RP11-30L15.4, RP11-347C12.12, RP11-578F21.3, RP11-57G10.1, CCR9, ANKRD55, RP11-15E1.6, SEPTIN7P6, XIRP2, RP11-59O2.1, RS1, ADAM1A, OCM, RPL7P52, RPL7P31, RPL6P7, PDLIM1P1, RP11-927P21.12, KRT18P5, PRELID1P3, FP325317.1, MYO1H, RP11-457K10.2, RP11-494K3.2,
PCDHB19P, ZNF541, DUX4L34, RPS17P13, DUX4L37, ADAMTS13, PMPCAP1, RP1-179N16.3, RP11-449H3.1, RP11-381O7.3, DCLRE1CP1, CCDC190, AAAS, RP11-527L4.9, AKR1B1P7, YIPF7, RP11-164H5.1, ZNF613, RP11-126F18.2, RPL35AP32, HLA-DQB2, RPL23AP11, DUX4L50, AC105402.3, ATP5PBP1,
GUSBP4, RP11-501C14.7, RP11-311P8.2, SAP18P3, NIFKP3, UGT1A7, FTLP14, OSGEP, PIK3R6, FAM221B, RP11-467L19.8, RP11-5N19.3, RP11-403F21.4, RP11-972K6.1, FAM163A, S100B, RP11-21G15.1, RP11-313M3.1, RPS23P6, KATNBL1P6, RP11-170M17.2, SMIM18, RP11-208G20.2, PRMT8, AC073464.7,
EIF3LP2, RPL21P122, ZNF564, RP4-814D15.2, TPO, RDH8, SMPDL3B, NIP7P3, FRMPD3, BTN2A2, RP11-236F9.2, RPL12P16, TASP1, LGALS9C, RCC2P7, RPL23AP32, ASCL4, ZNF234, C19orf33, CROCCP2, GSTA9P, ANKRD20A2P, DSCR8, BTF3P5, TMEM198,
ZNF587P1, AC138649.1, MIA2, ZFP37, LDHAP2, AK9, SPAAR, MPP3, SMG1P5, GPR82, RP11-574E24.3, TSEN2, ANKRD20A1, FTLP6, RDM1, FUNDC2P4, FAR2P1, PMS2P6, ZNF705A, INPP4B, TESMIN, RAD9B, AC093642.5, C11orf65, LMNTD1,
RP11-382D8.5, INPP5B, SNX31, ALPP, ZFP82, DMGDH, SULT6B1, RPL5P3, SIM2, RP11-407P15.1, ZP2, RP11-259P15.4, PARGP1, TNRC18P3, PDK2, COLEC11, RP11-392E22.5, ZNF346, ZNF813, LRRC37A2, INSC, ST6GALNAC1, RP11-295B17.6, PFN1P3, CLDN19,
NBR2, RRH, GBA1LP, CCDC141, SHC1P2, RP4-635E18.9, CTD-3233P19.8, HLA-DOB, EVX2, USP17L7, AC002519.6, H1-9P, RP11-645C24.6, RP11-147L13.7, CTD-2036J7.1, HNRNPA1P10, RPEP4, RP11-98D18.7, ACTG1P22, DEFB135, RP11-60E8.3, HMGB1P9, RPEL1, AC074338.4, SUSD5,
MT1P3, ZNF807P, RPL7AP2, RPS4XP9, AC005776.1, RP11-793H4.1, CYP4F29P, RP11-763B22.7, AC098831.4, USP17L23, RP11-1212A22.7, FOXRED2, TMEM232, LTB, TACR1, KLHL31, RP3-370M22.8, OACYLP, RP11-67P15.1, SCML4, SHISA8, MAP3K7, BMS1P16, CCR6, HTR3B,
POU5F2, SGCA, RPS2P28, RP11-342M3.2, CPB1, AC002075.4, JMJD7-PLA2G4B, PCDHGA7, TYRO3P, RP11-193H5.8, RP11-190C22.1, SPACA9, ABCB11, IGHV3-53, ITPRID1, EDRF1, ZNF586, RP11-111F5.2, TMEM131L, IFNWP2, AL513412.1, RP3-399J4.4, ZNF662, CTD-3145H4.1, RPL23AP3,
RHOXF2, AC254944.1, KRT18P59, RP11-391L3.5, HSFY1, AC108938.5, HNRNPA1P71, FAM110A, AP4B1, RP11-1109M24.14, RP3-393P12.1, MESP1, TSTD3P, GRM7, RPL12P29, USP26, CLRN1, RSPH10B, STAB2, CTD-2245F17.3, COA5, AC024937.2, BRI3BPP1, ULK4P2, RP11-420K14.6,
NDRG2, SLC7A9, AKR1B10P2, DHFR2, FCF1P2, CELA3B, BTNL9, AP1G2, SLC4A9, RP11-539G18.1, P2RX5, SMAGP, RIMKLA, CAMKMT, TNPO1P1, NIPSNAP3B, RSPH10B2, RP1-27O5.3, ZDHHC1, KARS1P1, WNK4, FAM53A, ACTG1P10, MKRN3, PLGLB2

Transcription factor: ZNF433 (zinc finger protein 433)
